# mmu-miR-375

Organism: Mus musculus
Source: miRecords validated targets

Validated targets (6):
- Adipor2 (adiponectin receptor 2): PMID 15806104
- C1qbp (complement component 1, q subcomponent binding protein): PMID 15806104
- Jak2 (Janus kinase 2): PMID 15806104
- Mtpn (myotrophin): PMID 15538371, 15806104
- Usp1 (ubiquitin specific peptidase 1): PMID 15806104
- V1: PMID 20224724
